Tumor necrosis
Homo sapiens, DisGeNET, all sources

UMLS: C0333516
Class: Neoplastic Process

Score 0.1 to 0.3 (4):
IL6 TNF TP53 VEGFA

Score below 0.1, mostly text-mined (346):
IL1B, CD274, BCL2, CDKN2A, IL1A, IL10, CD40LG, CSF2, HIF1A, IL2, TNFRSF1B, RIPK1, TNFSF10, CASP3, ERBB2, ICAM1, IFNG, IGF1, CXCL8, JAK1, KRAS, MGMT, MMP9, PTGS2, CXCR4,
TNFSF13, TNFRSF11A, SMUG1, FAS, ARR3, CCND1, CA9, CASR, CXADR, EGF, ESR1, ACKR1, IKBKB, CXCR2, IL15, IL17A, RAB8A, MT-CO2, MTHFR, TNFRSF11B, PECAM1, PIK3CA, PIK3CB, PIK3CD, PIK3CG,
PRKAR1A, MAP2K7, RAF1, SPG7, STAT3, ADAM17, TERT, TGFBI, TLR4, TLR5, TNFRSF1A, TRAF6, UQCRFS1, VEGFC, TNFSF11, BECN1, IL18R1, TNFSF15, NR1I3, EBI3, TRIM13, TNFSF13B, RALBP1, BBC3, TNFRSF12A,
MIB1, NLRP3, CXADRP1, MTCO2P12, H3P10, PARP1, AIF1, ANGPT1, ANXA5, BIRC3, APOE, AR, ATIC, BAX, TNFRSF17, CXCR5, BRAF, BSG, BTC, BTG1, BTK, TSPO, CALU, CAMP, CASP6,
CASP8, RUNX2, CD14, MS4A1, CD86, CD34, CD44, CDK9, CDKN1A, CDKN1B, CEACAM5, CETN1, CHEK1, CHGA, CHRM3, CISH, CCR7, ABCC2, CRP, CTSB, CTSK, CYP2B6, ACE, DECR1, DSC3,
EGFR, EPHA2, ENO2, F2, F5, PTK2B, FAP, FCGR3A, FCGR3B, FGFR1, FLT3LG, FOS, GABPA, GATA3, GFAP, CBLIF, GLB1, CXCR3, GSTA2, GZMB, H2AX, HLA-E, HMGB1, NR4A1, HSD11B1,
IFI16, IFNA1, IFNA2, IFNA13, IFNAR1, IFNB1, IGF2, IGFBP2, IL7, IL11, IL13, IL18, CXCL10, INSM1, INSR, KDR, KIT, KIF22, LAMC2, LTB, SMAD1, CD46, MDM2, MEFV, CXCL9,
MKI67, MMP2, MPO, MRC1, MTTP, MUC1, MYCN, MYD88, NCAM1, NFATC2, NFE2L2, NFKB1, NFKBIA, NGF, NGFR, NME1, NOS2, PNP, NPC1, OSM, PEBP1, PAEP, SERPINE1, PDE4A, PDK1,
ABCB1, PLG, PLK1, PPARG, PPP1R1A, PRKAA1, PRKAA2, PRKAB1, PRKCZ, MAPK8, PSEN1, PTEN, PTHLH, PTK2, PTPN11, PTPRC, PVR, NECTIN1, RELA, REN, RNASE3, S100A4, SAI1, SCD, CCL5,
CCL7, CCL17, CCL21, CXCL11, SDC1, SEA, SELP, SFRP2, SLC2A4, SLC5A5, SLC12A2, SMARCB1, SOAT1, SOX9, SPARC, ST2, STAT1, STAT4, STK11, STX1A, ABCC8, SYK, SYP, SYT1, MAP3K7,
TEK, TFE3, TG, TGFA, TGFB2, THBS1, THY1, TIMP2, TNFAIP6, TRAF1, TRAF3, TYMS, TYR, EZR, VIM, XBP1, PLA2G7, FOSL1, AD5, EPX, BAP1, IKBKG, COPS3, TNFRSF10A, AIMP1,
KL, ATG5, CXCL14, BCL2L11, PAK4, KLF2, CIB1, RBCK1, IVNS1ABP, CTCF, SLC27A4, RIPK3, SIRT1, BACE1, PPP1R15A, TNFAIP8, FGF21, HSPB8, NOX1, DKK3, SETD2, OBP2A, NOX4, IL22, FOXP3,
SDF4, CHST15, IL23A, KRT20, TRPM4, RNF31, CHPT1, SEMA6A, SMOC1, GORASP1, WNK1, DHDDS, COL18A1, NECTIN4, ARL6, ANTXR1, IL33, MUC16, AZIN2, IL23R, GADL1, LINC01193, CENPW, MIR137HG, MIR142,
MIR155, MIR21, MIR27B, MIR95, ERVK-7, MIR485, ERVK-8, MIR574, C20orf181, AD14, AD11, ERVK-10, ERVK-9, ERVK-21, ERVK-18, ERVK-25, ERVK-24, ERVK-19, SIRT1-AS, LOC110806263, LINC02605
